cone matrix sheath
Homo sapiens, Gene Ontology annotations

A biochemically and structurally distinct domain of the retinal interphotoreceptor matrix that is specifically associated with cone photoreceptor cell inner and outer segments.

Identifier: GO:0090658
Parent terms: is a cellular anatomical structure; part of interphotoreceptor matrix
Aspect: cellular component
Evidence codes: IBA biological aspect of ancestor

Genes annotated directly (1):
- RBP3 (retinol binding protein 3): is active in, IBA
